Organism: Xenopus laevis
Source: Gene Ontology annotations
Aspect: biological process
Evidence codes: ISS sequence or structural similarity

Genes annotated directly (1):
- c3.L (complement C3 L homeolog): acts upstream of or within, ISS

GO term: opsonization
The process in which a microorganism (or other particulate material) is rendered more susceptible to phagocytosis by coating with an opsonin, a blood serum protein such as a complement component or antibody.
Identifier: GO:0008228
Parent terms: is a immune effector process
Regulates: positively regulates phagocytosis, recognition
